Organism: Saccharomyces cerevisiae S288C
Source: Saccharomyces Genome Database phenotype annotations

Genes whose perturbation gives this phenotype (236):
- AAD14: overexpression, systematic mutation set PMID:17989363
- ADH2 (alcohol dehydrogenase ADH2): overexpression, systematic mutation set PMID:17989363
- ADO1: overexpression, systematic mutation set PMID:17989363
- AIM14: overexpression, classical genetics, SC-galactose, hyperpolarized cell morphology using galactose-induced filamentous growth PMID:33671669
- AIM29: null, systematic mutation set PMID:17989363; overexpression, systematic mutation set, greatly increased PMID:17989363
- AIP1: overexpression, systematic mutation set PMID:17989363
- AIR2: overexpression, systematic mutation set, greatly increased PMID:17989363
- APP1: overexpression, systematic mutation set PMID:17989363
- ARF2: overexpression, systematic mutation set PMID:17989363
- ASP3-4: overexpression, systematic mutation set, greatly increased PMID:17989363
- ATG1: null, classical genetics, SLAD supplemented with 1% ethanol, same results under nitrogen deprivation PMID:17890363
- ATG7 (Atg7p): null, classical genetics, SLAD supplemented with 1% ethanol, same results under nitrogen deprivation PMID:17890363
- ATP20 (F1F0 ATP synthase subunit g): overexpression, systematic mutation set PMID:17989363
- BER1: overexpression, systematic mutation set PMID:17989363
- BRX1: null, systematic mutation set, greatly increased PMID:17989363
- BUD22: overexpression, systematic mutation set PMID:17989363
- CAD1: overexpression, systematic mutation set PMID:17989363
- CAR2: overexpression, systematic mutation set PMID:17989363
- CCT5: overexpression, systematic mutation set PMID:17989363
- CDC8: overexpression, systematic mutation set PMID:17989363
- CLB2: overexpression, homozygous diploid, nitrogen-sufficient medium, hyperfilamentous PMID:23410832
- CMR1: null, systematic mutation set PMID:17989363
- COG7: overexpression, systematic mutation set PMID:17989363
- COX17: overexpression, systematic mutation set PMID:17989363
- CPR3: overexpression, systematic mutation set PMID:17989363
- CRC1: overexpression, systematic mutation set PMID:17989363
- CRM1: overexpression, homozygous diploid, nitrogen starvation PMID:23410832
- CYC1: overexpression, systematic mutation set PMID:17989363
- DAK1: overexpression, systematic mutation set, greatly increased PMID:17989363
- DAL80 (Dal80p): null, systematic mutation set PMID:17989363
- DAL81: overexpression, systematic mutation set, greatly increased PMID:17989363
- DAL82: overexpression, systematic mutation set, greatly increased PMID:17989363
- DBP5: overexpression, systematic mutation set PMID:17989363
- DIG1: null, classical genetics PMID:14668360
- DPI35: overexpression, systematic mutation set PMID:17989363
- DPL1: null, systematic mutation set PMID:17989363
- DRS2: null, systematic mutation set PMID:17989363
- DST1: overexpression, systematic mutation set PMID:17989363
- DUR12: null, systematic mutation set, greatly increased PMID:17989363
- EAF5: overexpression, systematic mutation set, greatly increased PMID:17989363
- EAF6: overexpression, systematic mutation set, greatly increased PMID:17989363
- EAF7 (Eaf7p): overexpression, systematic mutation set, greatly increased PMID:17989363
- ECM21: overexpression, systematic mutation set, greatly increased PMID:17989363
- EFB1: null, systematic mutation set PMID:17989363
- ENA2 (Na(+)-exporting P-type ATPase ENA2): null, systematic mutation set, greatly increased PMID:17989363
- ENT3: overexpression, systematic mutation set PMID:17989363
- ERG6: overexpression, systematic mutation set PMID:17989363
- ERI1: unspecified, homozygous diploid, elevated temperature (34°C) PMID:12832483
- FAR7: overexpression, systematic mutation set, greatly increased PMID:17989363
- FBA1: overexpression, systematic mutation set PMID:17989363
- FIG2: overexpression, classical genetics, in both haploids and diploids PMID:11027318
- FIT1: null, systematic mutation set PMID:17989363
- FLO10: overexpression, classical genetics, in both haploids and diploids PMID:11027318
- FMP45: overexpression, systematic mutation set PMID:17989363
- FMS1: overexpression, systematic mutation set PMID:17989363
- FOL2: overexpression, systematic mutation set PMID:17989363
- FSH3: overexpression, systematic mutation set PMID:17989363
- FUS1: null, systematic mutation set PMID:17989363
- FUS3: null, classical genetics, hyperfilamentous PMID:18417610
- FYV6: overexpression, systematic mutation set PMID:17989363
- GAT3: null, systematic mutation set, greatly increased PMID:17989363
- GCD10 (tRNA 1-methyladenosine methyltransferase subunit GCD10): overexpression, systematic mutation set PMID:17989363
- GCN4 (amino acid starvation-responsive transcription factor GCN4): overexpression, systematic mutation set, greatly increased PMID:17989363
- GIM3: null, systematic mutation set PMID:17989363
- GLC8: overexpression, systematic mutation set PMID:17989363
- GLN3: overexpression, systematic mutation set PMID:17989363
- GPI12: overexpression, systematic mutation set PMID:17989363
- GUA1 (GMP synthase (glutamine-hydrolyzing)): null, systematic mutation set PMID:17989363
- HCA4: overexpression, systematic mutation set PMID:17989363
- HEF3: null, systematic mutation set, greatly increased PMID:17989363
- HEL2: overexpression, systematic mutation set PMID:17989363
- HMS1: overexpression, systematic mutation set PMID:17989363
- HPF1: overexpression, systematic mutation set PMID:17989363
- HTZ1: overexpression, systematic mutation set, greatly increased PMID:17989363
- IKI3: null, systematic mutation set, greatly increased PMID:17989363
- IME4: null, systematic mutation set PMID:17989363
- IML1: null, systematic mutation set, greatly increased PMID:17989363
- IMP4: overexpression, systematic mutation set PMID:17989363
- INP54: overexpression, systematic mutation set PMID:17989363
- IPK1: overexpression, systematic mutation set PMID:17989363
- IZH3: null, systematic mutation set PMID:17989363; null, classical genetics, hyperfilamentous PMID:22009226
- JJJ1: overexpression, systematic mutation set PMID:17989363
- KRI1: overexpression, systematic mutation set PMID:17989363
- KTR1: overexpression, systematic mutation set PMID:17989363
- LDB19: null, systematic mutation set PMID:17989363
- LIA1: overexpression, systematic mutation set PMID:17989363
- LOC1: overexpression, systematic mutation set PMID:17989363
- LRO1: overexpression, systematic mutation set, greatly increased PMID:17989363
- LSM5: null, systematic mutation set, greatly increased PMID:17989363
- LSM8 (U4/U6-U5 snRNP complex subunit LSM8): overexpression, systematic mutation set, greatly increased PMID:17989363
- LTO1: null, systematic mutation set, greatly increased PMID:17989363
- LYS1: overexpression, systematic mutation set, greatly increased PMID:17989363
- MAK21: null, systematic mutation set PMID:17989363
- MCK1: overexpression, systematic mutation set, greatly increased PMID:17989363
- MEP2: overexpression, systematic mutation set, greatly increased PMID:17989363
- MET13 (methylenetetrahydrofolate reductase (NAD(P)H) MET13): null, systematic mutation set PMID:17989363
- MET14: overexpression, systematic mutation set, greatly increased PMID:17989363
- MET7: null, systematic mutation set, greatly increased PMID:17989363
- MGM101: overexpression, systematic mutation set PMID:17989363
- MGR1: overexpression, systematic mutation set PMID:17989363
- MGS1: overexpression, systematic mutation set, greatly increased PMID:17989363
- MIC19: overexpression, systematic mutation set, greatly increased PMID:17989363
- MIG1: overexpression, systematic mutation set PMID:17989363
- MLG1: null, systematic mutation set PMID:17989363
- MON2: null, systematic mutation set PMID:17989363
- MOT3: null, systematic mutation set PMID:17989363
- MRI1: overexpression, systematic mutation set PMID:17989363
- MRPL10: overexpression, systematic mutation set PMID:17989363
- MRPL3: overexpression, systematic mutation set PMID:17989363
- MRPS5: overexpression, systematic mutation set PMID:17989363
- MSH5: overexpression, systematic mutation set PMID:17989363
- MSN2: overexpression, systematic mutation set PMID:17989363
- MTF1: overexpression, systematic mutation set PMID:17989363
- MUD2: overexpression, systematic mutation set, greatly increased PMID:17989363
- NBP1: overexpression, systematic mutation set PMID:17989363
- NBP2: overexpression, homozygous diploid, nitrogen starvation PMID:23410832
- NCE103: overexpression, systematic mutation set, greatly increased PMID:17989363
- NCS2: overexpression, systematic mutation set PMID:17989363
- NOP13: overexpression, systematic mutation set, greatly increased PMID:17989363
- NOP15: overexpression, systematic mutation set PMID:17989363
- NOP53: null, systematic mutation set, greatly increased PMID:17989363
- NOT5: null, systematic mutation set PMID:17989363
- NUC1: overexpression, systematic mutation set PMID:17989363
- OST4 (olichyl-diphosphooligosaccharide--protein glycotransferase OST4): unspecified, systematic mutation set PMID:17989363
- OXR1: overexpression, systematic mutation set, greatly increased PMID:17989363
- PAU14: null, systematic mutation set PMID:17989363
- PBR1: overexpression, systematic mutation set PMID:17989363
- PDR16 (phosphatidylinositol transporter): overexpression, systematic mutation set PMID:17989363
- PDR17: overexpression, systematic mutation set PMID:17989363
- PFK1: overexpression, systematic mutation set PMID:17989363
- PGK1: null, systematic mutation set PMID:17989363
- PHD1: overexpression, systematic mutation set, greatly increased PMID:17989363
- PIF1: overexpression, systematic mutation set, greatly increased PMID:17989363
- PKR1: overexpression, systematic mutation set PMID:17989363
- POG1: null, systematic mutation set PMID:17989363; overexpression, systematic mutation set PMID:17989363
- POM34 (Pom34p): null, systematic mutation set, greatly increased PMID:17989363
- PPE1: null, systematic mutation set PMID:17989363
- PPM1: overexpression, systematic mutation set, greatly increased PMID:17989363
- PPQ1: null, systematic mutation set, greatly increased PMID:17989363
- PPZ1: overexpression, systematic mutation set, greatly increased PMID:17989363
- PRM4: null, systematic mutation set, greatly increased PMID:17989363; overexpression, systematic mutation set PMID:17989363
- PRM5: overexpression, systematic mutation set PMID:17989363
- PTC3 (type 2C protein phosphatase PTC3): overexpression, homozygous diploid, nitrogen starvation PMID:23410832
- PTP2: overexpression, homozygous diploid, nitrogen starvation PMID:23410832
- PTP3 (tyrosine protein phosphatase PTP3): overexpression, homozygous diploid, nitrogen starvation PMID:23410832
- PUS2: null, systematic mutation set, greatly increased PMID:17989363
- PZF1 (Pzf1p): overexpression, systematic mutation set PMID:17989363
- RAD34: null, systematic mutation set, greatly increased PMID:17989363
- RAD6 (E2 ubiquitin-conjugating protein RAD6): overexpression, systematic mutation set PMID:17989363
- RAS2: overexpression, systematic mutation set, greatly increased PMID:17989363
- RFC1: null, systematic mutation set PMID:17989363
- RFX1: overexpression, systematic mutation set PMID:17989363
- RGM1: null, systematic mutation set PMID:17989363
- RIB4: overexpression, systematic mutation set PMID:17989363
- RIM11: overexpression, systematic mutation set PMID:17989363
- RIM9: overexpression, systematic mutation set, greatly increased PMID:17989363
- RMA1 (putative tetrahydrofolate synthase): overexpression, systematic mutation set PMID:17989363
- RNY1 (ribonuclease T2): overexpression, systematic mutation set PMID:17989363
- ROX3: null, systematic mutation set PMID:17989363
- RPA14: null, systematic mutation set, greatly increased PMID:17989363
- RPA190: null, systematic mutation set PMID:17989363
- RPL11A (60S ribosomal protein uL5 RPL11A): overexpression, systematic mutation set PMID:17989363
- RPN12 (proteasome regulatory particle lid subunit RPN12): null, systematic mutation set, greatly increased PMID:17989363
- RPN2: null, systematic mutation set PMID:17989363
- RPS1A (40S ribosomal protein eS1 RPS1A): overexpression, systematic mutation set PMID:17989363
- RRP6: overexpression, systematic mutation set PMID:17989363
- RVB2 (RuvB family ATP-dependent DNA helicase reptin): null, systematic mutation set PMID:17989363
- SEC2 (guanine nucleotide exchange factor SEC2): overexpression, systematic mutation set PMID:17989363
- SFK1: overexpression, systematic mutation set PMID:17989363
- SFL1: null, homozygous diploid, low-nitrogen medium PMID:9811878; null, systematic mutation set, greatly increased PMID:17989363
- SHO1: gain of function, classical genetics, nitrogen starvation medium (SLAHD) PMID:18591427
- SIR1: overexpression, systematic mutation set PMID:17989363
- SKS1: null, systematic mutation set PMID:17989363
- SLM2 (phosphatidylinositol 4,5-bisphosphate-binding protein): overexpression, systematic mutation set PMID:17989363
- SMM1: overexpression, systematic mutation set PMID:17989363
- SOK2: null, systematic mutation set, greatly increased PMID:17989363
- SPC34: overexpression, systematic mutation set PMID:17989363
- SPI1: overexpression, systematic mutation set PMID:17989363
- SPO20: overexpression, systematic mutation set PMID:17989363
- SPT7: overexpression, systematic mutation set PMID:17989363
- SRL4: overexpression, systematic mutation set PMID:17989363
- SRV2: overexpression, systematic mutation set, greatly increased PMID:17989363
- SSK2: null, systematic mutation set, greatly increased PMID:17989363
- SSO1: null, systematic mutation set PMID:17989363; overexpression, systematic mutation set PMID:17989363
- STB1: overexpression, systematic mutation set PMID:17989363
- SUN4: overexpression, systematic mutation set PMID:17989363
- SUP45: null, systematic mutation set PMID:17989363
- TAD2: overexpression, systematic mutation set PMID:17989363
- TAF13: overexpression, systematic mutation set PMID:17989363
- TAF3: overexpression, systematic mutation set PMID:17989363
- TAF4: overexpression, systematic mutation set PMID:17989363
- TAF8 (Taf8p): overexpression, systematic mutation set, greatly increased PMID:17989363
- TBS1: null, systematic mutation set, greatly increased PMID:17989363
- TEC1: overexpression, systematic mutation set, greatly increased PMID:17989363
- TFC3: null, systematic mutation set PMID:17989363
- TGL1: overexpression, systematic mutation set PMID:17989363
- THI73: null, systematic mutation set PMID:17989363
- TIM23: overexpression, systematic mutation set, greatly increased PMID:17989363
- TIP41 (Tip41p): null, systematic mutation set PMID:17989363
- TPK3: null, homozygous diploid, low-nitrogen medium PMID:9811878
- TRA1 (histone acetyltransferase TRA1): null, systematic mutation set PMID:17989363
- TRM44: overexpression, systematic mutation set, greatly increased PMID:17989363
- UBC4: null, systematic mutation set PMID:17989363
- UGA3: overexpression, systematic mutation set PMID:17989363
- URE2 (glutathione peroxidase): overexpression, systematic mutation set, greatly increased PMID:17989363
- UTP15: overexpression, systematic mutation set PMID:17989363
- UTP4: overexpression, systematic mutation set PMID:17989363
- UTP7: null, systematic mutation set PMID:17989363
- UTR1: overexpression, systematic mutation set, greatly increased PMID:17989363
- VBA1: overexpression, systematic mutation set PMID:17989363
- VPS28: overexpression, systematic mutation set PMID:17989363
- XRS2: overexpression, systematic mutation set PMID:17989363
- YAP1: overexpression, systematic mutation set PMID:17989363
- YAP5: overexpression, systematic mutation set, greatly increased PMID:17989363
- YAP6: overexpression, systematic mutation set, greatly increased PMID:17989363
- YAR066W: null, systematic mutation set, greatly increased PMID:17989363
- YBL055C: null, systematic mutation set PMID:17989363
- YBR012W-A: overexpression, systematic mutation set PMID:17989363
- YCK2: overexpression, systematic mutation set PMID:17989363
- YCL046W: null, systematic mutation set PMID:17989363
- YDR048C: overexpression, systematic mutation set PMID:17989363
- YDR415C (putative aminopeptidase): overexpression, systematic mutation set PMID:17989363
- YDR444W: null, systematic mutation set PMID:17989363
- YGR137W: overexpression, systematic mutation set, greatly increased PMID:17989363
- YHL049C: null, systematic mutation set PMID:17989363
- YJL152W: null, systematic mutation set, greatly increased PMID:17989363
- YMR290W-A: overexpression, systematic mutation set PMID:17989363
- YMR321C: null, systematic mutation set, greatly increased PMID:17989363
- YNR048W: overexpression, systematic mutation set PMID:17989363
- YOL046C: overexpression, systematic mutation set PMID:17989363
- YOP1 (Yop1p): overexpression, systematic mutation set PMID:17989363
- YOR121C: overexpression, systematic mutation set PMID:17989363
- YPK2: overexpression, systematic mutation set, greatly increased PMID:17989363
- YPR027C: overexpression, systematic mutation set PMID:17989363
- YTH1: overexpression, systematic mutation set PMID:17989363
- ZDS1: null, systematic mutation set, greatly increased PMID:17989363

Further genes annotated to more specific terms (1):
GRE2

Phenotype: filamentous growth: increased
Growth in a threadlike, filamentous shape.
Child terms with annotated genes: filamentous growth: increased (isoamylol) (1)
